CIC (Homo sapiens): relations recorded in MSigDB transcription factor motif sets

CIC has its expression controlled by AR; ESR1; GTF3A; HNF4A; ITGAL; MAZ; MYOG; NR1H3; PAX4; RXRB; TCF3; TFAP2A; TFAP2C; ZEB1.